Disease: autosomal dominant nonsyndromic deafness 34
Species: Mus musculus
Database: Alliance of Genome Resources disease annotations
Description: An autosomal dominant nonsyndromic deafness that has material basis in heterozygous mutation in the NLRP3 gene on chromosome 1q44.
Identifier: DOID:0080270
Synonyms: autosomal dominant deafness 34 with or without inflammation; DFNA34
Parent terms: is a autosomal dominant nonsyndromic deafness
Evidence codes: IEA electronic annotation

Associated genes (1):
- Nlrp3 (NLR family, pyrin domain containing 3): implicated via orthology, IEA based on NLRP3 (Hsa)
